Organism: Mus musculus
Source: miEAA, GO Annotations indirect mature

microRNAs (2):
- mmu-miR-375-3p
- mmu-miR-124-3p

microRNA set: cellular response to 3-methylcholanthrene (GO:1904682)
